cytogamy
Aspergillus nidulans FGSC A4, Gene Ontology annotations

A reproductive process in a single-celled organism in which the cytoplasm of two mating cells fuse, resulting in the formation of a single cell containing the combined cellular contents.

Identifier: GO:0000755
Parent terms: is a reproductive process in single-celled organism; is a cell-cell fusion; part of conjugation with cellular fusion
Aspect: biological process
Evidence codes: IEA electronic annotation

Genes annotated directly (3):
- pfy1 (profilin): involved in, IEA
- ANIA_04685 (putative RAS small monomeric GTPase (Rsr1)): involved in, IEA
- ANIA_05686 (tropomyosin tpmA): involved in, IEA
